Relations of Homo sapiens HPCAL4 in curated interaction databases, through Pathway Commons

HPCAL4 interacts with ACACB (BioGRID) [PMID 33961781]; ANKRD33 (IntAct/BioGRID) [PMID 32296183]; AQP4 (IntAct/BioGRID) [PMID 32296183]; CDSN (BioGRID) [PMID 32296183]; CEACAM6 (IntAct/BioGRID) [PMID 32296183]; CYP1A1 (IntAct/BioGRID) [PMID 26186194, 28514442, 33961781]; DGUOK (IntAct/BioGRID) [PMID 26186194, 28514442, 33961781]; DNAAF2 (IntAct/BioGRID) [PMID 26186194, 28514442, 33961781]; DTX2 (IntAct/BioGRID/HPRD) [PMID 16189514, 25416956, 32296183]; F3 (IntAct/BioGRID) [PMID 32296183]; FAM131C (IntAct/BioGRID) [PMID 21516116, 25416956, 32296183]; FBXL16 (BioGRID) [PMID 24035498]; GPM6A (BioGRID) [PMID 33961781]; GPX7 (BioGRID) [PMID 33961781]; LITAF (IntAct/BioGRID) [PMID 28514442, 32296183, 33961781]; MSRA (IntAct/BioGRID) [PMID 32296183]; NUFIP1 (IntAct/BioGRID) [PMID 26186194, 28514442, 33961781]; OR11G2 (BioGRID) [PMID 33961781]; POTEI (BioGRID) [PMID 33961781]; RAMP3 (BioGRID) [PMID 33961781]; SCMH1 (IntAct/BioGRID) [PMID 32296183]; SPRED1 (IntAct/BioGRID) [PMID 32296183, 32814053]; TEX13B (IntAct/BioGRID) [PMID 32296183]; TRPM5 (IntAct/BioGRID) [PMID 32296183]; TSC22D3 (IntAct/BioGRID/HPRD) [PMID 16189514].
HPCAL4 interacts with TTC12 (IntAct/BioGRID) [PMID 25416956]; UBE3A (IntAct/BioGRID) [PMID 21900206].